Phenotype: respiratory electron transport chain
Species: Danio rerio
Database: ZFIN single-gene phenotypes, by affected structure or process
Description: A process in which a series of electron carriers operate together to transfer electrons from donors such as NADH and FADH2 to any of several different terminal electron acceptors to generate a transmembrane electrochemical gradient.
Identifier: GO:0022904
Synonyms: electron transfer
Parent terms: is a electron transport chain; part of cellular respiration
Child terms with annotated genes: aerobic electron transport chain (5); ATP synthesis coupled electron transport (5)
Aspect: biological process

Genes whose perturbation gives this phenotype (3):
- adpgk (ADP dependent glucokinase): (process quality) AB + MO1-adpgk ZDB-PUB-191005-6
- etfdh (electron transfer flavoprotein dehydrogenase): (process quality) etfdh<p6di/p6di> ZDB-PUB-091221-31
- sfxn4 (sideroflexin 4): (disrupted) WT + MO1-sfxn4 ZDB-PUB-131018-1

Further genes annotated to more specific terms (5):
- gtpbp3 (GTP binding protein 3, mitochondrial)
- mto1 (mitochondrial tRNA translation optimization 1)
- pink1 (PTEN induced kinase 1)
- prkn (parkin RBR E3 ubiquitin protein ligase)
- sdhb (succinate dehydrogenase complex, subunit B, iron sulfur (Ip))
